Relations of Homo sapiens TSHZ2 in MSigDB transcription factor motif sets, through Pathway Commons

TSHZ2 has its expression controlled by ATF2; CDC5L; CEBPB; CREB1; CUX1; E4F1; FOXA1; FOXD3; FOXF2; FOXI1; FOXJ1; FOXO4; FOXQ1; GATA4; GFI1; HAND1; HNF1A; HOXA9; IL10; KLF12; LEF1; MAX; MEIS1; MYC; NKX2-1.
TSHZ2 has its expression controlled by NR3C1; ONECUT1; PAX8; PBX1; POU1F1; PRRX2; PTF1A; RFX1; STAT4; STAT5A; STAT5B; TCF3; TCF4; TFCP2; TGIF1.